# IHH4

Organism: Homo sapiens
Source: Harmonizome dataset DepMap CRISPR Gene Dependency
Set type: cell line
Association: gene-cell line associations by sensitivity of cell line to gene knockdown
Measurement: relative cell proliferation

Papillary Thyroid Cancer cell line (Cancer Dependency Map)

Genes (401):
TNK2, FOXR2, MYO10, VPS13A, ECHS1, DIS3L2, MAGEA12, SHMT2, MTHFD2, TBC1D5, SNX14, HERC2, MTMR9, RAB9A, RTP1, NUDCD1, LCP1, DSE, VAMP7, PACC1, TMEM86B, ARHGAP1, ABCB10, VTA1, ZIC2,
CYP21A2, LSM1, SPG21, KAT14, PATL1, SELENOI, KIAA1328, HCN3, LMTK3, ZGPAT, DPPA2, ATP13A2, SMARCA2, CLK3, GDAP2, VKORC1L1, SNX13, PRKCD, TUT7, PPP1R18, STRN, SRSF5, AP3S1, XPO6, SRPK3,
PSMD10, TMEM44, GLDC, PTPN12, APOD, DNTTIP1, FETUB, ULBP2, DUSP5, S100A13, PPP1CC, FBXW4, SH3BP4, LRRC15, C1orf74, BCAR3, SPRING1, SEL1L3, IDH3G, TLCD3A, RANBP6, MAP2K1, LAPTM4B, MTCH2, SNX3,
PDHB, BRAF, MARCHF6, KGD4, SYNGR4, SLC2A3, MECR, SYNDIG1L, PPIP5K2, ARL8B, ADAP1, IPO5, GPR37L1, RBBP7, VPS26A, NEMF, VAPA, SGO2, PTGR3, DRAM1, ZNF587, BORCS8, RNFT1, SNX27, SLC25A32,
TBC1D9B, KLF7, TXN2, PUS1, BCAR1, RAB40C, DNAJC2, METTL25B, TFPT, LDLR, SIRT1, CBR4, NBPF3, MPZL1, SPHK2, FLNA, RBM7, PGM5, PEF1, MTHFR, ARHGDIA, GANAB, GOT1, SFXN4, HCCS,
H2BC7, PLIN3, BHLHA15, HSP90AB1, CD164, ZNF638, HBS1L, DLGAP5, KRTAP10-3, RBM5, HMG20B, MUC20, AP3B1, ZNF695, PSG2, CENPO, SPNS1, RAPGEF1, PGP, IREB2, CCNT1, ATMIN, PIGT, ACTR5, NOSIP,
TNFRSF25, STEEP1, KLHDC8A, GPRIN2, ZNF185, CD44, BLOC1S5, GSTM5, DTX2, HNRNPUL1, KLK4, DCPS, PIDD1, EGLN1, SIAH2, AP3D1, ESPN, H2BC10, BRK1, PEDS1, SLC51A, ACSL4, BORCS7, POLM, UBE3D,
WDR59, RAD51B, COX15, SLX9, MUL1, HAX1, NGRN, BORCS5, SUOX, PRR30, OXSM, BOD1L1, OPA3, KRT4, WDR89, RTN3, MPLKIP, C16orf86, COX19, MIGA2, H2BC14, RNASEH2A, TIAL1, PARN, CHCHD3,
SLC25A1, ZNF581, IGF2BP2, ENDOD1, MAGEA4, SDHAF4, TMEM174, MPV17, BLID, SFR1, OR2T27, C3orf18, STOML2, DDX19A, HMCES, GMEB2, ASPSCR1, ATG9A, CENPU, RNASEH2C, AKR7A3, PAXIP1, KBTBD11, SNTB2, XRCC4,
USP16, THBS3, VAV2, SOCS3, ZMYM6, GALNT2, TMEM245, MYO1C, RDH10, PPM1D, SCO1, MRPL22, UBE3C, MDM4, UQCC1, C4orf46, ZFAND5, PSME2, H4C5, HSD17B7, CENPP, SYNCRIP, CARS2, CCDC74B, TSC2,
ARID3B, MEMO1, HSPA6, REV1, COQ5, EMC6, DET1, TMEM187, PINX1, MXRA7, RBM6, CTDSP1, TUBB2A, IGLON5, CHAC1, VTI1A, BAHD1, CKAP2, KXD1, LRRC8B, PARL, UBAP2, NAXE, OR7G3, MRPL13,
TOMM70, TSKS, KCNJ13, HSPA14, RCC2, UNC45A, SELENOT, TIMM17A, CLK2, COA6, ELF2, SLC35A2, MYD88, PAK2, RAB42, GJC1, AP3M1, CAMKK2, NSD1, SIGLEC11, PAPOLA, PDCD6, ZNF169, GPR137B, GNA13,
MRTFA, SDHAF2, PCDHB12, GPR137, BCAP31, SOWAHB, SLC38A2, AKT1, DHX29, EXOC3L1, STXBP1, BRD1, TRMT1L, MCM9, FCRL6, SREBF1, CDC50A, TMEM64, SUCLA2, NUDCD2, ANKRD17, CLDN7, FADS3, PTDSS1, HNRNPA3,
DNAJC13, ZNF24, TMEM220, TMEM41A, FKBP1A, TSLIG3B, HES6, SPIRE1, RSU1, CNTN2, CYB5B, PET117, TASOR, VPS37B, ANKRD11, GOLGA8M, PLAUR, OR6F1, UQCC3, RPIA, BCL2L12, TNIP1, STAG2, C6orf15, SLC20A1,
PIP4P1, ADRM1, ASPHD1, MICB, IFT80, KRT31, PEBP1, SMARCC1, CYRIB, RBIS, ACSL3, GLTP, RNF11, SCO2, UGP2, H3C12, HDDC3, H3C4, TLCD1, DSTN, CYP2A13, CDS2, UBE2G2, BECN1, HSD17B12,
BNC1, ZC3HAV1, ZCCHC4, HUS1B, STMN1, RAB33B, DTD2, XRCC1, SOCS5, BRI3, PUM2, ERAL1, FGF2, MYCBP, THTPA, ACD, TTLL11, PAGR1, SLC52A2, DIDO1, POLG2, IER5, CIP2A, MTHFS, TMSB10,
ANKRD10

Link: https://depmap.org/portal/cell_line/ACH-001528
